Transcription factor: ZNF549 (zinc finger protein 549)
Species: Homo sapiens
Database: ChEA3 tissue library, upper GI
Content: genes co-expressed with the factor in samples of this tissue

Co-expressed genes (300):
RP11-118B18.3, RPS12P27, RP11-814E24.3, CHST13, LDHAP5, CYCSP4, CYP2C19, HTR5BP, HILPDA, RHOH, LRRC31, FTLP14, BCL2L15, AMZ1, RP11-459A10.1, ZNF883, SAMD7, CREB3L3, HAVCR1, TMEM92, ERICH5, RPS26P13, COX7BP2, FAM181B, ELOVL4,
ARL14, PPIAL4D, AC026271.5, SERPINA4, C16orf89, ARMCX6, TMEM38A, DNAH17, CTD-2036J7.1, COX10, RASSF7, NFYC, GAGE1, C1orf53, RP4-675G8.3, CTC-543D15.1, TIGD6, CECR2, CTD-2158P22.1, AC093142.2, HNF1A, GDPD2, ENPP7P8, RERGL, GSTA1,
SCO1, BMP3, SPINK1, AC016700.6, ZNF382, FAR1, SLAIN1, SLC26A1, MTHFS, ZC3HC1, GARIN5A, KAAG1, VGLL1, PGPEP1L, R3HDML, RPL19P21, RPL36P4, FOXA2, PLEKHD1, GATA4, ATXN7L3, PNCK, RP11-49K24.6, RP11-312J18.5, RP11-22C11.1,
RPS2P35, AC069257.6, AC008155.1, PRELID2, PRKAB1, GP5, ITIH4, HPDL, SLC44A1, CDC42EP1, DEF6, AC004967.7, RPS18P9, RPL21P129, INTS12, HNRNPA3P11, CYSTM1, TLCD4-RWDD3, ZNG1A, CTD-2583A14.11, SLC35E3, RPL29P33, NXNL2, PHLDA2, CCSER1,
IGFLR1, DQX1, APOC1, RMND1, TMIGD2, SLC38A4, SUPT16HP1, RP11-543B16.1, PCDH11Y, MSMB, PIGG, LILRA5, AOC1, CHMP1B2P, APOC1P1, SLC22A15, RP11-366M4.1, LIN28A, SLC29A2, ZNF211, SMIM12, CARNS1, TCL1B, RP11-51F16.8, RPL23AP23,
ACTN3, PUS10, RP11-680E19.1, ZNF169, TPM3P9, GATA6, RPL12P13, HMGB1P39, TPRXL, AGPAT5, FAM47E-STBD1, GLS2, ACTG1P9, PEX13, RFLNA, CLDN12, RPS27AP2, LILRB1, MT1F, NR0B2, RCVRN, DBNDD1, SLC25A16, SPAG4, PAPOLA,
ERCC8, LYG1, AFM, RP11-8J23.1, RPS3AP22, TOX3, GPR26, AANAT, AC010677.5, CLDND2, NALCN, RP1-97D16.1, HMGB3P20, NDUFAF6, SPSB2, B3GALNT2, FADS6, UGT2A3, UQCC2, RP11-416H1.1, BMS1P10, THSD7B, MRNIP, FAM221A, SOST,
CAAP1, ENPP7P1, PSG1, P2RX7, HNRNPA1P40, GOLGA6L5P, ZNF764, C15orf40, AGBL1, BAIAP2L2, AC004813.1, ILDR2, RBM10, RNF223, RAC1P1, TMEM238L, TUBG1P, KIF2A, TPT1P1, RNF128, AL354828.2, TMEM209, ZNF891, TADA2A, DIP2C-AS1,
FUT1, DCDC2B, RPL35P2, FOXA1, RP11-136C24.3, RP11-1099M24.8, ADAM18, RPL23AP2, PAFAH1B2, GLB1, TDH, CYSLTR2, PEAK1, H2BC18, PERM1, ZNF208, AL049794.1, TMEM134, LNX2, GRM2, NLRP2, RBM47, MOCS3, SMYD3, NIPA1,
RPL24P7, RPL17P44, RPL23AP18, DDTL, GAPDHP2, GPR156, SCAI, LSM12, EFNA1, GTF2H2C_2, BAZ1A, TRMT5, VSIG1, PPM1B, PLCD4, HARBI1, ZNF726, RP11-568K15.1, LOXHD1, ROCK1P1, AGR2, SULT1E1, SLC15A4, BRI3BP, STAC3,
PZP2P, SCAND2P, SERHL2, NKX2-1, CHN2, HES1, RP5-1107A17.2, TMEM38B, FLRT3, IFT140, AAMP, B3GNT6, RPS10P2, BNIP3P1, NCOR1, VHL, RPS2P24, SLC30A1, MX2, BEST3, LIPH, RCAN3, BNIP3, DUXA, RP1-228P16.1,
EXOSC3, FOXI2, RICTOR, CA3, EGLN3, POFUT4, FAM13A, ZNF773, LAX1, SH3RF2, ZNF33B, WDR90, LILRB4, PDE6B, SAT1, ZNF174, ABCA9, RPL7AP60, UBE2Q2P2, MGST3, MS4A10, F2RL3, ZNF267, C8orf74, EFCAB5
